Phenotype: presynaptic region morphology variant
Species: Caenorhabditis elegans
Database: WormBase phenotype annotations
Description: Animals display variations in the structure, configuration, distribution or ratio of the components of the vesicle-filled varicosities of the synapse compared to control.
Identifier: WBPhenotype:0001321
Parent terms: is a synapse morphology variant
Child terms with annotated genes: presynaptic vesicle cluster variant (22); presynaptic component localization variant (29); presynaptic vesicle number variant (7); vesicle maturation defective (1)

Genes whose perturbation gives this phenotype (10):
- F58E10.8: (allele) WBPaper00040694
- hlb-1 (Liprin-beta homolog): (allele) WBPaper00033002
- pst-1 (Adenosine 3'-phospho 5'-phosphosulfate transporter 1): (allele) WBPaper00035477
- ric-7 (CRAL-TRIO domain-containing protein;DUF1336 domain-containing protein;uncharacterized protein): (allele) WBPaper00040694
- rpm-1 (E3 ubiquitin-protein ligase rpm-1): (allele) WBPaper00004146; (allele) WBPaper00028886
- syd-1 (Rho GTPase-activating protein syd-1): (allele) WBPaper00045690
- syd-2 (Liprin-alpha): (allele) WBPaper00045690
- tba-1 (Tubulin alpha chain): (allele) WBPaper00036056
- unc-26 (Synaptojanin): (allele) WBPaper00004275
- unc-7 (Innexin;Innexin unc-7): (allele) WBPaper00033075

Further genes annotated to more specific terms (43):
cla-1 unc-9 hbl-1 ced-10 unc-10 kcc-2 ced-5 mec-15 rab-3 mec-7 T10A3.2 plr-1 egl-15 unc-1 syg-2 T10A3.5 pxf-1 dyci-1 ppfr-1 ehs-1 unc-5 cima-1 pes-7 unc-40 dbl-1
syd-9 mig-10 mir-2 M04C9.10 unc-55 mel-46 T06A10.108 uncp-18 apa-2 unc-6 unc-104 snn-1 abi-1 goa-1 mec-12 R07G3.8 nrde-4 cdc-42
